# Bartter disease type 2

Organism: Xenopus laevis
Source: Alliance of Genome Resources disease annotations
Evidence codes: IEA electronic annotation

A Bartter disease that has material basis in homozygous or compound heterozygous mutation in the potassium channel ROMK gene (KCNJ1) on chromosome 11q24.

Associated genes (2):
- kcnj1.L (potassium inwardly rectifying channel subfamily J member 1 L homeolog): implicated via orthology, IEA based on KCNJ1 (Hsa)
- kcnj1.S (potassium inwardly rectifying channel subfamily J member 1 S homeolog): implicated via orthology, IEA based on KCNJ1 (Hsa)

Identifier: DOID:0110143
Synonyms: BARTS2; Bartter syndrome type 2; Bartter syndrome type 2 antenatal; Hyperprostaglandin E syndrome 2; HYPOKALEMIC ALKALOSIS WITH HYPERCALCIURIA 2, ANTENATAL; KCNJ1-RELATED CONDITION
Parent terms: is a Bartter disease
